# peptidyl-dipeptidase activity

Organism: Homo sapiens
Source: Gene Ontology annotations
Aspect: molecular function
Evidence codes: EXP inferred from experiment; IBA biological aspect of ancestor; IDA direct assay; IEA electronic annotation; ISS sequence or structural similarity; TAS traceable author statement

Catalysis of the release of C-terminal dipeptides from a polypeptide chain.

Genes annotated directly (2):
- ACE (angiotensin I converting enzyme): enables, EXP PMID:10913258; EXP PMID:11076943; IDA (has input AGT; has output AGT; part of angiotensin maturation) PMID:11432860; EXP PMID:12542396; 30 more
- ACE2 (angiotensin converting enzyme 2): enables, IDA PMID:10924499; IEA

Identifier: GO:0008241
Parent terms: is a exopeptidase activity
